(R)-3-amino-2-methylpropionate:pyruvate transaminase activity
Rattus norvegicus, Gene Ontology annotations

Catalysis of the reaction: (R)-3-amino-2-methylpropanoate + pyruvate = 2-methyl-3-oxopropanoate + L-alanine.

Identifier: GO:0047305
Synonyms: (R)-3-amino-2-methylpropanoate aminotransferase activity; (R)-3-amino-2-methylpropanoate transaminase activity; (R)-3-amino-2-methylpropionate transaminase activity; (R)-3-amino-2-methylpropionate-pyruvate aminotransferase activity; (R)-3-amino-2-methylpropionate-pyruvate transaminase activity
Parent terms: is a transaminase activity
Aspect: molecular function
Evidence codes: IDA direct assay; IEA electronic annotation; ISO sequence orthology

Genes annotated directly (1):
- Agxt2 (alanine-glyoxylate aminotransferase 2): enables, IDA PMID:10989446; IDA PMID:2158891; IDA PMID:2393662; IDA PMID:6803844; 2 more
